Organism: Homo sapiens
Source: Harmonizome dataset PFOCR Pathway Figure Associations 2024
Set type: pathway
Association: protein-pathway associations extracted from figures in published literature
Measurement: association by literature curation

Genes (15):
- LTBP1 (latent transforming growth factor beta binding protein 1)
- LTBP2 (latent transforming growth factor beta binding protein 2)
- LTBP4 (latent transforming growth factor beta binding protein 4)
- SMAD1 (SMAD family member 1)
- SMAD2 (SMAD family member 2)
- SMAD3 (SMAD family member 3)
- SMAD4 (SMAD family member 4)
- SMAD5 (SMAD family member 5)
- SMAD6 (SMAD family member 6)
- SMAD7 (SMAD family member 7)
- TGFB1 (transforming growth factor beta 1)
- TGFB2 (transforming growth factor beta 2)
- TGFB3 (transforming growth factor beta 3)
- TGFBR1 (transforming growth factor beta receptor 1)
- TGFBR2 (transforming growth factor beta receptor 2)

Gene set: PMC3112459__F1
TGFB signalling pathway and breast cancer susceptibility (Pathway Figure Optical Character Recognition, )
Study: PMC3112459
Link: https://pfocr.wikipathways.org/figures/PMC3112459__F1.html
